Organism: Danio rerio
Source: Gene Ontology annotations
Aspect: molecular function
Evidence codes: IEA electronic annotation; ISS sequence or structural similarity

Genes annotated directly (2):
- akr1a1a (aldo-keto reductase family 1, member A1a (aldehyde reductase)): enables, ISS; IEA
- akr1a1b (aldo-keto reductase family 1, member A1b (aldehyde reductase)): enables, ISS; IEA

GO term: S-nitrosoglutathione reductase (NADPH) activity
Catalysis of the reaction: H+ + NADPH + S-nitrosoglutathione = NADP+ + S-(hydroxysulfenamide)glutathione.
Identifier: GO:0160163
Parent terms: is a oxidoreductase activity, acting on the CH-OH group of donors, NAD or NADP as acceptor
